# leukocyte chemotaxis

Organism: Rattus norvegicus
Source: Gene Ontology annotations
Aspect: biological process
Evidence codes: IBA biological aspect of ancestor; IDA direct assay; IEA electronic annotation; IMP mutant phenotype; ISO sequence orthology; ISS sequence or structural similarity

The movement of a leukocyte in response to an external stimulus.

Genes annotated directly (11):
- C3 (complement C3): involved in, ISO
- C5 (complement C5): involved in, ISO
- Ccl3 (C-C motif chemokine ligand 3): involved in, IDA PMID:7722328
- Ccl4 (C-C motif chemokine ligand 4): involved in, IDA PMID:10679105
- Cklf (chemokine-like factor): involved in, IDA PMID:12706894
- Cxcl17 (C-X-C motif chemokine ligand 17): involved in, IEA; ISO
- Cxcl2 (C-X-C motif chemokine ligand 2): involved in, IMP PMID:11837784
- Gpr183 (G protein-coupled receptor 183): acts upstream of or within, ISO | involved in, ISS; IBA; ISO
- Gpr25 (G protein-coupled receptor 25): involved in, IEA; ISO
- Ptafr (platelet-activating factor receptor): involved in, IDA PMID:16920964
- Sbds (Sbds, ribosome maturation factor): involved in, IEA; ISO

Genes annotated directly: acts upstream of or within, ISO (9):
- Cxcr5 (C-X-C motif chemokine receptor 5)
- Il16 (interleukin 16)
- S1pr1 (sphingosine-1-phosphate receptor 1)
- AABR07028902.1
- Coro1a (coronin 1A)
- S100a9 (S100 calcium binding protein A9)
- Ccr1 (C-C motif chemokine receptor 1)
- Lyst (lysosomal trafficking regulator)
- Cnr2 (cannabinoid receptor 2)

Genes annotated directly: involved in, ISS; ISO (4):
- Cx3cr1 (C-X3-C motif chemokine receptor 1)
- Pf4 (platelet factor 4)
- Ppia (peptidylprolyl isomerase A)
- Ppial4d (peptidylprolyl isomerase A (cyclophilin A)-like 4D)

Further genes annotated to more specific terms (109):
Mmp9, Pdgfb, Ctsg, Tafa4, Anxa1, Kit, Ccl12, Il17rc, Itga1, Cxcr2, Flt1, Cxcl16, Coro1c, Mdk, Ppib, Dpep1, LOC134481532, Cxcl12, Jaml, Pde4d, Slamf8, Lbp, Ccr7, Vav1, Tnfsf11,
Ccr3, Gbf1, Il17ra, Il1b, Vav3, Pde4b, Cxcl9, Chga, Ptn, Np4, Spp1, Cxcl11, Cxcr1, Ccl2, Ninj1, Gas6, Cxcl3, Slamf9, Mmp2, Trpm4, Ch25h, Ccl7, Fcer1g, S100a8, Calca,
Plec, Scg2, Ccl5, Ccl11, Ifng, Alox5, Ffar2, Ccl21, Itga9, Tgfb2, Cxcr3, Ccr2, Pla2g1b, Cxadr, Cxcl1, Itgam, Bsg, Edn2, Trem3, Xcl1, Fcgr2a, Prkca, Srp54a, Itgb2, Cxcl10,
Ano6, Ptpro, Ccl24, Trpm2, Cxcl6, Gpr35, Prex1, Vegfa, Csf3r, Adam8, Gpr15lg, Ccl1, Edn3, Rps19, Myo9b, Lgals3, Nup85, Cxcl13, Cyp7b1, Hsd3b7, Trem1, Pikfyve, Ednrb, Ccl19, Syk,
C5ar1, Rac1, Arhgef5, Pik3ca, Rpl13a, Msmp, Cx3cl1, Slc12a2, Slamf1

Identifier: GO:0030595
Synonyms: immune cell chemotaxis; leucocyte chemotaxis
Parent terms: is a leukocyte migration; is a cell chemotaxis
Child terms with annotated genes: leukocyte chemotaxis involved in inflammatory response (8); dendritic cell chemotaxis (9); monocyte chemotaxis (19); mast cell chemotaxis (5); macrophage chemotaxis (17); lymphocyte chemotaxis (26); granulocyte chemotaxis (68)
